Organism: Homo sapiens
Source: ChEA3 tissue library, pancreas
Content: genes co-expressed with the factor in samples of this tissue

Co-expressed genes (300):
ZNF714, ZNF793, FAM227A, ZNF506, ZNF383, ZNF445, CATSPERG, ZBTB8B, ZNF8, DRAXIN, ZNF765, ZNF891, HINFP, CCDC30, ZNF665, CFAP74, ZNF814, C4orf36, ZNF101, KIF6, ZNF426, TMEM45A, IGHVII-30-43, ASB3, RILPL1,
ZNF611, ZNF556, CA5A, TAF8, SFXN5, AP4S1, CRYBB2P1, TRIM73, ARHGAP28, HERC2P8, TSPAN10, ZNF713, CDKL5, MDM4, MORC4, OPHN1, SAG, PDE6A, ZNF154, CHFR, COLEC12, HLA-DQA1, CYSLTR1, FAM221A, C2orf92,
CHRNA7, ADGRD2, CNKSR3, CHST12, ZNF26, AGO3, LRRC57, LRIG2, CCL16, C2CD3, RPS6KA5, CSPG4P12, ORC4, PCDHGA6, ZNF527, KPNA5, HERC2P5, RPAP2, RP11-307A17.2, CCDC122, ODF2L, IRGQ, SLC1A6, MAPKAPK5, C5AR2,
FAM241A, GNRHR2, NOPCHAP1, ZNF70, GOLGA2P5, CCDC180, ZBTB37, CYP4F8, ZNF37BP, ZNF549, KCTD19, NANOG, WDPCP, SFXN2, TMEM212, ASTN2, ZNF850, RNFT2, ZNF347, ZNF557, ZNF382, ZNF791, MIPOL1, NIBAN3, PSPN,
ZNF675, CEP89, SULT1B1, ZNF788P, FRK, TMEM266, EFHC1, STRC, MYO15A, AC017081.1, AC017081.3, MORN3, GSG1, DRC8, NEDD4, INPP5B, ZBTB8A, SCAI, SLC51A, BLOC1S6, HTN1, PCDHGA8, STARD9, GK5, HAMP,
PLEKHD1, FCAR, HELB, SFT2D2, PCDHA4, PINLYP, ALOX12P2, KIAA1328, CFAP69, MRPS17P1, METTL2B, LINC02210, PPP5D1P, AF111168.1, ZNF19, AC073333.1, AC004813.1, ACSF3, CFAP54, CFAP97D1, DNAAF1, USP49, TCF23, ZNF519, SPN,
ZNF529, FSIP2, GYG2P1, CORIN, KCNG4, PIGL, RP11-111M22.2, LRRC74B, AC073065.3, TPM3P9, PEAK1, DDHD1, ADAM32, TSSC2, TIGD1, ZNF528, ATXN3, DDX19A, HYKK, TNFRSF9, BORCS8, EFCAB6, GTF2IRD2, BCAS4, ATP6V0A2,
OR7D2, ZNF829, TRMT9B, OPA3, SCAND2P, EPB41L4A, ARL17A, ACBD7, SMG1P7, AL136097.1, KLHL33, ZNF605, FBXL20, ZNF766, GRM6, SEPTIN7P2, ASPA, CYP1A2, RP11-124L9.2, OLA1P3, MYLK3, KIR3DX1, ZNF273, FAM228B, KCNB1,
GARRE1, SLC24A4, PUS7L, N4BP2L2, CCDC27, RAD51D, SLC35E3, ZNF385C, IL12RB1, CTCFL, ACOT11, PARP15, TBC1D8B, RP11-153M7.3, ZNF621, USHBP1, GABPB2, RPP14, C12orf76, CACNB4, LINC02898, CICP27, SYNPO2L, RASEF, NCBP3,
ZC3H12D, CRX, RBM28, GALNT16, GFOD2, TMEM182, UNC13C, ZNF440, MTRFR, SLC52A1, FTO, DFFB, KCNV1, TCEANC2, SLC2A5, ZNF674, PABIR3, WDR73, WTIP, SLC60A2, ATP9B, RP11-551L14.4, TMEM116, USP8, ATP1A4,
TOGARAM2, FBXW12, CFLAR, SPEF2, HEMK1, ANKLE1, INTU, NPFFR1, TMEM192, MPV17L, CLN8, HIF3A, ESYT3, ZNF660, CCDC169, LPO, SHPRH, POTEC, XKR5, XKR4, XKR9, ZNF490, METTL21A, IDO2, RDH16,
HTRA4, XPNPEP3, CTC-281F24.3, CATSPER2, TSEN2, MTO1, GOSR1, NPAP1, ZNF471, ZNF562, GPALPP1, ZNF470, RYR3, ACSM2A, TTC6, ZNF3, C2orf81, SPTLC3, LDHAL6CP, POU5F2, L2HGDH, DZANK1, SLC27A5, ZC3H11D, C15orf40

Transcription factor: ZNF431 (zinc finger protein 431)
